# tricarboxylic acid transmembrane transporter activity

Organism: Homo sapiens
Source: Gene Ontology annotations
Aspect: molecular function
Evidence codes: IDA direct assay; IEA electronic annotation; TAS traceable author statement

Enables the transfer of tricarboxylic acids from one side of a membrane to the other. Tricarboxylic acid are organic acids with three COOH groups.

Genes annotated directly (2):
- SLC25A1 (solute carrier family 25 member 1): enables, IDA PMID:29031613; TAS
- SLC13A5 (solute carrier family 13 member 5): enables, IEA

Further genes annotated to more specific terms (4):
- SFXN5 (sideroflexin 5)
- SLC13A3 (solute carrier family 13 member 3)
- SLC35G1 (solute carrier family 35 member G1)
- SLC13A2 (solute carrier family 13 member 2)

Identifier: GO:0015142
Parent terms: is a carboxylic acid transmembrane transporter activity
Child terms with annotated genes: tricarboxylate secondary active transmembrane transporter activity (1); citrate transmembrane transporter activity (6)
